PICK1 (Homo sapiens): relations recorded in MSigDB transcription factor motif sets

PICK1 has its expression controlled by E4F1; ELK1; GABPA; GABPB2; RFX1; SMAD4; SP1; TCF3; YY1.